# venous endothelial cell migration involved in lymph vessel development

Organism: Danio rerio
Source: ZFIN single-gene phenotypes, by affected structure or process
Aspect: biological process

The orderly movement of venous endothelial cells out of the veins giving rise to the precursors of lymphatic endothelial cells.

Genes whose perturbation gives this phenotype (5):
- ccbe1 (collagen and calcium binding EGF domains 1): (disrupted) y1Tg + MO1-ccbe1 ZDB-PUB-140502-15
- dll4 (delta like canonical Notch ligand 4): (disrupted) y1Tg + MO3-dll4 + MO4-dll4 ZDB-PUB-101213-1
- flt4 (fms related receptor tyrosine kinase 4): (disrupted) y1Tg + MO3-flt4 ZDB-PUB-140502-15
- mafba (MAF bZIP transcription factor Ba): (process quality) mafba<uq4bh/uq4bh>; nz101Tg ZDB-PUB-150809-5; (decreased process quality) mafba<uq4bh/uq4bh>; nz101Tg ZDB-PUB-150809-5
- svep1 (sushi, von Willebrand factor type A, EGF and pentraxin domain containing 1): (disrupted) svep1<hu4767/hu4767>; y1Tg ZDB-PUB-170210-6

Identifier: GO:0060855
Parent terms: is a blood vessel endothelial cell migration; part of lymph vessel development
